X-linked cardiac valvular dysplasia
Rattus norvegicus, Rat Genome Database disease ontology annotations

A heart valve disease characterized by multivalvular dysplasia and regurgitation with more severe phenotypes in hemizygous males compared to heterozygous females that has material basis in mutation in the FLNA gene on chromosome Xq28.

Identifier: DOID:0111765
Synonyms: congenital valvular heart disease; CVD1; CVDPX; Dystrophie valvulaire associee a FLNA; EDS 5; EDS5
Parent terms: is a X-linked monogenic disease; is a Ehlers-Danlos syndrome; is a congenital heart disease; is a Myxoma; is a mitral valve prolapse
Evidence codes: ISO sequence orthology

Genes annotated directly (1):
- Flna (filamin A): ISO from CTD; ISO from OMIM; ISO from ClinVar PMID:10982489; 1 more
